# cardiofaciocutaneous syndrome 1

Organism: Homo sapiens
Source: Rat Genome Database disease ontology annotations
Evidence codes: IAGP association of genotype and phenotype

A cardiofaciocutaneous syndrome that has material basis in heterozygous mutation in the BRAF gene on chromosome 7q34.

Genes annotated directly (2):
- BRAF (B-Raf proto-oncogene, serine/threonine kinase): IAGP from ClinVar; IAGP from OMIM; IAGP from ClinVar PMID:11313766; 14 more
- KRAS (KRas proto-oncogene, GTPase): IAGP from ClinVar PMID:17056636

Identifier: DOID:0111460
Synonyms: CFC1
Parent terms: is a autosomal dominant disease; is a cardiofaciocutaneous syndrome
